Disease: essential tremor 1
Species: Homo sapiens
Database: Alliance of Genome Resources disease annotations
Description: An essential tremor that has material basis in heterozygous mutation in the DRD3 gene on chromosome 3q13.31.
Identifier: DOID:0111428
Synonyms: ETM1; familial essential tremor 1; FET1; Hereditary Essential Tremor, 1
Parent terms: is a autosomal dominant disease; is a essential tremor
Evidence codes: IAGP association of genotype and phenotype

Associated genes (1):
- DRD3 (dopamine receptor D3): implicated, IAGP
